iodixanol
Homo sapiens, DSigDB

Evidence: text mining of abstracts

Genes named with it (1):
- LCN2 (lipocalin 2): PMID 20680288, 22538948, 24566288, 22864374, 22864374
